# insulin receptor complex (GO:0005899)

Organism: Mus musculus
Source: miEAA, GO Annotations indirect mature

microRNAs (21):
- mmu-miR-466i-5p
- mmu-miR-466l-5p
- mmu-miR-324-3p
- mmu-miR-96-3p
- mmu-miR-145a-5p
- mmu-miR-15a-5p
- mmu-miR-34b-5p
- mmu-miR-139-5p
- mmu-let-7b-5p
- mmu-miR-466d-5p
- mmu-miR-298-5p
- mmu-miR-466k
- mmu-miR-1a-3p
- mmu-miR-296-3p
- mmu-miR-126a-3p
- mmu-miR-133a-3p
- mmu-miR-758-3p
- mmu-miR-30e-5p
- mmu-miR-223-3p
- mmu-miR-297a-5p
- mmu-miR-7b-5p
